Organism: Homo sapiens
Source: CellMarker 2.0
Tissue: Breast
Condition: Breast Cancer

Marker genes (11):
- CCR7 (C-C motif chemokine receptor 7): experiment (PMID 34611125)
- CCR8 (C-C motif chemokine receptor 8): experiment (PMID 33457104, 33602930)
- CD3D (CD3 delta subunit of T-cell receptor complex): experiment (PMID 34611125)
- CD3G (CD3 gamma subunit of T-cell receptor complex): experiment (PMID 34611125)
- FOXP3 (forkhead box P3): experiment (PMID 33457104)
- IL2RA (interleukin 2 receptor subunit alpha): experiment (PMID 33602930, 34611125)
- KLRB1 (killer cell lectin like receptor B1): experiment (PMID 34611125)
- LAYN (layilin): experiment (PMID 33602930)
- MAGEH1 (MAGE family member H1): experiment (PMID 33602930)
- STAT5B (signal transducer and activator of transcription 5B): experiment (PMID 33457104)
- TGFB1 (transforming growth factor beta 1): experiment (PMID 33457104)

Cell type: Regulatory T(Treg) cell, Breast, Breast Cancer
Cell Ontology: CL:0000815
Papers: Evaluation of the Predictive Role of Tumor Immune Infiltrate in Patients with HER2-Positive Breast Cancer Treated with Neoadjuvant Anti-HER2 Therapy without Chemotherapy. Clinical cancer research : an official journal of the American Association for 2019 (PMID 31653641) | Coagulation factor V is a marker of tumor-infiltrating immune cells in breast cancer. Oncoimmunology 2021 (PMID 33457104) | Common clonal origin of conventional T cells and induced regulatory T cells in breast cancer patients. Nature communications 2021 (PMID 33602930) | Single-cell RNA sequencing reveals cell heterogeneity and transcriptome profile of breast cancer lymph node metastasis. Oncogenesis 2021 (PMID 34611125) | Pathological response and predictive role of tumour-infiltrating lymphocytes in HER2-positive early breast cancer treated with neoadjuvant pyrotinib plus trastuzumab and chemotherapy (Panphila): a multicentre phase 2 trial. European journal of cancer (Oxford, England : 1990) 2022 (PMID 35235873)
